# P1.aap

Organism: Caenorhabditis elegans
Source: WormBase anatomy annotations

post-embryonic cell of pedigree P1.aap

Genes expressed here (1):
- pag-3 (Zinc finger protein GFI1 homolog pag-3): WBPaper00005229

Identifier: WBbt:0007209
Parent terms: is a apoptotic cell; is a post-embryonic cell
